# ectodermal dysplasia, ectrodactyly, and macular dystrophy syndrome

Organism: Xenopus laevis
Source: Alliance of Genome Resources disease annotations
Evidence codes: IEA electronic annotation

An ectodermal dysplasia characterized by ectodermal dysplasia, ectrodactyly, and macular dystrophy that has material basis in homozygous or compound heterozygous mutation in the CDH3 gene on chromosome 16q22.1.

Associated genes (2):
- cdh3.L (cadherin 3 L homeolog): implicated via orthology, IEA based on CDH3 (Hsa)
- cdh3.S (cadherin 3 S homeolog): implicated via orthology, IEA based on CDH3 (Hsa)

Identifier: DOID:0111649
Synonyms: ectodermal dysplasia, ectrodactyly, and macular dystrophy; ectodermal dysplasia-ectrodactyly-macular dystrophy; ectodermal dysplasia-ectrodactyly-macular dystrophy syndrome; EEMS; EEM Syndrome
Parent terms: is a autosomal recessive disease; is a ectodermal dysplasia; is a macular degeneration; is a Congenital Hand Deformities
